GO0045836 positive regulation of meiosis
Homo sapiens, miEAA, miRWalk GO mature

microRNAs (8):
hsa-miR-335-5p, hsa-miR-92a-3p, hsa-miR-16-5p, hsa-miR-186-5p, hsa-miR-21-5p, hsa-miR-30a-5p, hsa-miR-155-5p, hsa-miR-29c-3p
